Organism: Caenorhabditis elegans
Source: Gene Ontology annotations
Aspect: molecular function
Evidence codes: IBA biological aspect of ancestor; IEA electronic annotation; ISS sequence or structural similarity

Genes annotated directly (1):
- daf-18: enables, IEA; IBA; ISS PMID:10377431

GO term: phosphatidylinositol-3,4,5-trisphosphate 3-phosphatase activity
Catalysis of the reaction: phosphatidylinositol-3,4,5-trisphosphate + H2O = phosphatidylinositol-4,5-bisphosphate + phosphate.
Identifier: GO:0016314
Synonyms: PI(3)P 3-phosphatase activity; PI(3,4,5)P3 3-phosphatase activity; PtdIns(3,4,5)P3 3-phosphatase activity
Parent terms: is a phosphatidylinositol trisphosphate phosphatase activity
